Pulmonary artery stenosis
Homo sapiens, Human Phenotype Ontology gene annotations

An abnormal narrowing or constriction of the pulmonary artery, in the main pulmonary artery and/or in the left or right pulmonary artery branches.

Identifier: HP:0004415
Synonyms: Narrowing of lung artery
Parent terms: is a Abnormal pulmonary artery morphology
Child terms with annotated genes: Peripheral pulmonary artery stenosis (43)

Genes with this phenotype in their diseases (54):
- POLA1 (DNA polymerase alpha 1, catalytic subunit): X-linked intellectual disability, van Esch type (OMIM:301030, 1/9)
- CLCN7 (Cl-/H+ antiporter 7): Autosomal recessive malignant osteopetrosis (ORPHA:667, occasional)
- CBL (Cbl proto-oncogene): Noonan syndrome (ORPHA:648, very frequent)
- ARSL (arylsulfatase L): Brachytelephalangic chondrodysplasia punctata (ORPHA:79345, very rare)
- TRA2B (transformer 2 beta homolog): Ramond-Elliott neurodevelopmental syndrome (OMIM:621421, 1/1)
- VKORC1 (vitamin K epoxide reductase complex subunit 1): Hereditary combined deficiency of vitamin K-dependent clotting factors (ORPHA:98434, very rare)
- MEG3 (maternally expressed 3): Kagami-Ogata syndrome due to paternal uniparental disomy of chromosome 14 (ORPHA:96334, occasional)
- RPL10 (ribosomal protein L10): intellectual developmental disorder, X-linked, syndromic 35 (OMIM:300998, 1/3); X-linked intellectual disability-cerebellar hypoplasia-spondylo-epiphyseal dysplasia syndrome (ORPHA:459070, occasional); X-linked microcephaly-growth retardation-prognathism-cryptorchidism syndrome (ORPHA:435938, frequent)
- LZTR1 (leucine zipper like post translational regulator 1): Noonan syndrome (ORPHA:648, very frequent); Noonan syndrome 2 (OMIM:605275, 1/1)
- ARHGAP31 (Rho GTPase activating protein 31): Adams-Oliver syndrome 1 (OMIM:100300)
- RTL1 (retrotransposon Gag like 1): Kagami-Ogata syndrome due to paternal uniparental disomy of chromosome 14 (ORPHA:96334, occasional)
- RRAS (RAS related): Noonan syndrome (ORPHA:648, very frequent)
- PTPN11 (protein tyrosine phosphatase non-receptor type 11): Noonan syndrome (ORPHA:648, very frequent)
- SOS1 (SOS Ras/Rac guanine nucleotide exchange factor 1): Noonan syndrome (ORPHA:648, very frequent)
- DEPDC5 (DEP domain containing 5, GATOR1 subcomplex subunit): developmental and epileptic encephalopathy 111 (OMIM:620504, 1/1)
- NKX2-5 (NK2 homeobox 5): Ventricular Septal Defect 3 (OMIM:614432, 1/3)
- RRAS2 (RAS related 2): Noonan syndrome (ORPHA:648, very frequent)
- NAA10 (N-alpha-acetyltransferase 10, NatA catalytic subunit): Ogden syndrome (OMIM:300855, 1/1); Ogden syndrome (ORPHA:276432, occasional)
- NRAS (NRAS proto-oncogene, GTPase): Noonan syndrome (ORPHA:648, very frequent)
- BCL11B (BCL11 transcription factor B): immunodeficiency 49 (OMIM:617237, 1/1)
- CNTN1 (contactin 1): Compton-North congenital myopathy (OMIM:612540, 1/16)
- ELN (elastin): supravalvular aortic stenosis (OMIM:185500)
- MED16 (mediator complex subunit 16): Guillouet-Gordon syndrome (OMIM:621220, 1/20)
- ZEB2 (zinc finger E-box binding homeobox 2): Mowat-Wilson syndrome (OMIM:235730)
- SOS2 (SOS Ras/Rho guanine nucleotide exchange factor 2): Noonan syndrome (ORPHA:648, very frequent)
- DLK1 (delta like non-canonical Notch ligand 1): Kagami-Ogata syndrome due to paternal uniparental disomy of chromosome 14 (ORPHA:96334, occasional)
- TNFSF11 (TNF superfamily member 11): Autosomal recessive malignant osteopetrosis (ORPHA:667, occasional)
- ODAD1 (outer dynein arm docking complex subunit 1): primary ciliary dyskinesia 20 (OMIM:615067, 1/16)
- FOXF1 (forkhead box F1): alveolar capillary dysplasia with misalignment of pulmonary veins (OMIM:265380, 2/37)
- CEP295 (centrosomal protein 295): Seckel syndrome 11 (OMIM:620767, 1/4)
- CCNQ (cyclin Q): Syndactyly-telecanthus-anogenital and renal malformations syndrome (ORPHA:140952, occasional)
- RIT1 (Ras like without CAAX 1): Noonan syndrome (ORPHA:648, very frequent)
- PTBP1 (polypyrimidine tract binding protein 1): STAD syndrome (OMIM:621495, 2/2)
- KRAS (KRas proto-oncogene, GTPase): Noonan syndrome (ORPHA:648, very frequent)
- TCIRG1 (T cell immune regulator 1, ATPase H+ transporting V0 subunit a3): Autosomal recessive malignant osteopetrosis (ORPHA:667, occasional)
- PLXND1 (plexin D1): Common arterial trunk (ORPHA:3384, occasional)
- SLC2A10 (solute carrier family 2 member 10): arterial tortuosity syndrome (OMIM:208050, 5/16); Arterial tortuosity syndrome (ORPHA:3342, frequent)
- RASA2 (RAS p21 protein activator 2): Noonan syndrome (ORPHA:648, very frequent)
- GATA6 (GATA binding protein 6): Pancreatic hypoplasia-diabetes-congenital heart disease syndrome (ORPHA:2255, occasional); heart defects, congenital, and other congenital anomalies (OMIM:600001, 3/15)
- WRN (WRN RecQ like helicase): Werner syndrome (ORPHA:902, frequent)
- MED12 (mediator complex subunit 12): cholestasis-pigmentary retinopathy-cleft palate syndrome (OMIM:301068, 1/4)
- GPC6 (glypican 6): autosomal recessive omodysplasia (OMIM:258315)
- PIGL (phosphatidylinositol glycan anchor biosynthesis class L): CHIME syndrome (OMIM:280000, 1/8)
- MGP (matrix Gla protein): Keutel syndrome (ORPHA:85202, very frequent)
- OSTM1 (osteoclastogenesis associated transmembrane protein 1): Autosomal recessive malignant osteopetrosis (ORPHA:667, occasional)
- POLR1A (RNA polymerase I subunit A): acrofacial dysostosis Cincinnati type (OMIM:616462, 1/1)
- WNT4 (Wnt family member 4): SERKAL syndrome (OMIM:611812, 1/3)
- GATA4 (GATA binding protein 4): 8p23.1 microdeletion syndrome (ORPHA:251071, frequent)
- RAF1 (Raf-1 proto-oncogene, serine/threonine kinase): Noonan syndrome (ORPHA:648, very frequent)
- SPRED2 (sprouty related EVH1 domain containing 2): Noonan syndrome (ORPHA:648, very frequent)
- BRAF (B-Raf proto-oncogene, serine/threonine kinase): Noonan syndrome (ORPHA:648, very frequent)
- MRAS (muscle RAS oncogene homolog): Noonan syndrome (ORPHA:648, very frequent)
- SNX10 (sorting nexin 10): Autosomal recessive malignant osteopetrosis (ORPHA:667, occasional)
- GGCX (gamma-glutamyl carboxylase): Hereditary combined deficiency of vitamin K-dependent clotting factors (ORPHA:98434, very rare)

Further genes annotated to more specific terms (37):
ALDH18A1, BAZ1B, BCOR, BUD23, CACHD1, CLIP2, DNAJC30, EFEMP2, EIF4H, FBLN5, FGFR1, FKBP6, FRYL, GTF2I, GTF2IRD1, GTF2IRD2, IFT43, JAG1, LIMK1, LTBP1, LTBP4, METTL27, MLXIPL, NCF1, NOTCH2,
PIGN, PIGO, PPP1CB, RFC2, SKIC2, SKIC3, STX1A, TAOK1, TBL2, TMEM270, UBE2A, VPS37D
